Gene set: NMD2
Species: Saccharomyces cerevisiae
Database: YeastEnrichr library PPI Hubs BioGRID 2018
Set type: interaction partners of the named gene

Genes (53):
APL4, BBC1, CHS3, CRM1, DBP6, DHH1, DSN1, ECM31, EXG1, FAA4, GAP1, GAS1, GIS2, HRP1, HUA2, INO1, ISW1, ITR1, KRR1, KTR1, LEU3, LYS14, MAK11, MNN9, MPD1,
MPP10, MSL1, NAM7, NOP4, NOP53, OMS1, OSH3, PGK1, PSD1, RFC2, RIM4, RPA190, RPC19, SCW10, SKI7, SSA1, SUP35, SUR7, SUS1, TOS1, UPF3, UTP10, UTP4, UTP6, UTP7,
VAM6, YGR266W, YHL009W-B
